# neural plate pattern specification

Organism: Rattus norvegicus
Source: Gene Ontology annotations
Aspect: biological process
Evidence codes: ISO sequence orthology

The developmental process that results in the creation of defined areas or spaces within the neural plate to which cells respond and eventually are instructed to differentiate.

Genes annotated directly (1):
- Bmpr1a (bone morphogenetic protein receptor type 1A): acts upstream of or within, ISO

Further genes annotated to more specific terms (6):
- C2cd3 (C2 domain containing 3 centriole elongation regulator)
- Celsr2 (cadherin, EGF LAG seven-pass G-type receptor 2)
- Nog (noggin)
- Ptch1 (patched 1)
- Ssbp3 (single stranded DNA binding protein 3)
- Tbx18 (T-box transcription factor 18)

Identifier: GO:0060896
Parent terms: is a pattern specification process
Child terms with annotated genes: neural plate axis specification (2); neural plate regionalization (5)
